Disease: Autosomal recessive spondylometaphyseal dysplasia, Mégarbané type
Species: Homo sapiens
Database: Orphanet rare diseases and associated genes
Description: A rare, primary bone dysplasia characterized by intrauterine growth retardation, pre- and postnatal disproportionate short stature with short, rhizomelic limbs, facial dysmorphism, a short neck and small thorax. Hypotonia, cardiomegaly and global developmental delay have also been associated. Several radiographic findings have been reported, including ribs with cupped ends, platyspondyly, square iliac bones, horizontal and trident acetabula, hypoplastic ischia, and delayed epiphyseal ossification.
Identifier: ORPHA:401979
Parent terms: is a Spondylodysplastic dysplasia

Associated genes (1):
- PAM16 (presequence translocase associated motor 16): disease-causing germline mutation(s), PMID:24786642
